Gene list: PMC8901773-41598 2022 7986 MOESM6 ESM.xls-T Vs LPS-gene Symbol ENSEMBL Gene ID IRF6
Species: Homo sapiens
Database: Enrichr library Rummagene transcription factors
Study: PMC8901773
Set type: gene sets mined from supplementary tables of open-access papers
Resource: https://rummagene.com/

Genes (123):
ACBD5 ACSF2 ADCK5 ADGRF1 ALS2CL AMPD3 ANKRD10 ARNT ASCC3 ATG3 ATP5PB ATP6V1C2 AZI2 B2M B3GAT3 BAG4 BCL9 BOK BORCS5 BRD4 BSCL2 BSDC1 CCT2 CD81 CDCA7L
CDS2 CEP95 CHD3 CLTA CNDP1 CNOT8 COX7A2 COX7A2P2 CPEB1 CRK CTTNBP2 CYBC1 CYP26B1 DAZAP1 DHDH DIDO1 DYNC1LI2 ELOA ERI3 EXOC2 FAM8A1 FLII GCLM GCNT3 GHDC
GJA1 GJB1 GPATCH3 GSTZ1 HSBP1L1 KGD4 LIMK1 LRRC8D MAPKAPK5 MARS2 MCRS1 MED25 MGAT3 MIX23 MOSMO MTFR1L MYO1C NAA50 NDOR1 NQO2 NR4A2 OCRL OLFML2B PACSIN2 PARP3
PER2 PFKFB3 PIK3R1 PLEKHA8 PLEKHA8P1 POLR2D PPP1R14D PPP1R21 PRDX2 PRKAG1 PTGIS PTGS2 PTPN23 REX1BD RFC5 RFX6 RNF38 RO60 RPS6KB2 RYBP SAFB2 SATB1 SEC24B SGPP2 SLC20A1
SLC25A29 SLC35D1 SLC4A4 SNAP29 SND1 SNRNP70 SNX20 SPRED1 SSPN STX1B TATDN1 TBL1XR1 THYN1 TMEM237 TSTD1 VAPB VEZF1 VMP1 WDR73 WDR89 WSB1 ZFTRAF1 ZNF672
